PMC5354678-oncotarget-08-10531-s008.xlsx-Chea Down PIK3Ca Altered T test-Unnamed 20
Homo sapiens, Enrichr library Rummagene signatures

Study: PMC5354678
Set type: gene sets mined from supplementary tables of open-access papers
Resource: https://rummagene.com/

Labelled down (14):
MTA2, UBA3, TEAD1, SIGIRR, HIP1, ZDHHC20, TRAM2, MECP2, ZDHHC3, MACF1, MARK2, MLLT1, SKP2, NOP10
